# SIM2 (SIM bHLH transcription factor 2)

Organism: Homo sapiens
Source: ChEA3 tissue library, upper GI
Content: genes co-expressed with the factor in samples of this tissue

Co-expressed genes (300):
TMPRSS4 C12orf56 ALS2CL DCP1B ZNF589 SYTL1 NEBL HMGN1P3 ARHGEF19 RP11-667M19.1 AC073264.10 RP11-471L13.3 CXorf58 YES1P1 WBP11P1 RP11-295P9.2 NPAS2 CNTNAP3B PRR13P2 HSPD1P11 CHRNA6 ANO9 HSBP1L1 HAS3 RP11-374M1.9
GTF3C2 SLC9B1 RPSAP6 EPS8L1 UPF3AP3 H2BC7 AC005094.2 NTRK2 OVOL2 RBP4 XG RPL21P104 SYT8 STK38 HMGN1P38 EDARADD PRSS27 EHD3 RPL37AP8 ANKRD20A1 TMEM161BP1 PPP1R13L DMRTA2 NCCRP1 GPR141
NFRKB H2AC8 GRHL1 RP11-252I14.1 RP4-583P15.14 TCAP GABRA1 UGT3A1 APOBEC3C RPS4XP15 RP11-445P17.5 PBX4 VSIG10L RP5-1092L12.2 KATNAL2 ARL6IP1P2 CRYBG2 IL1RN AC004985.12 TTC9 RP11-442P12.2 RPL5P5 RP11-324F21.1 RP11-149F8.3 RP11-715L17.1
KRT15 RPL21P5 PRSS22 RP11-269G24.8 RIBC1 EIF4EP5 LARP1BP1 RAPGEFL1 PM20D2 R3HDML ZNF185 KCNK12 IBSP CYSRT1 TOP3BP1 EVPL CDH18 MPZL2 TAB2 CCNL2 ZNF333 C15orf62 LNX2 RP11-548K12.1 SCN5A
LYNX1 CTD-2262B20.1 RECQL5 RP11-775J23.2 SCNN1B MUC21 A2ML1 BOD1L1 LGALS7B CTC-325H20.7 PITX1 VGLL1 GRHL3 PLA2G6 FAAH MAB21L4 RP11-1319K7.1 RP11-195E2.2 EPS8L2 DIO3 JMJD7-PLA2G4B CNFN RP11-757O6.6 ECM1 TMEM223
ACKR2 ANKRD13A OBSCN SPEF1 BORCS8 RHOV LTO1 SPNS2 NUP133 ZNF750 SCNN1G REDIC1 SULT2B1 IKZF2 KRT78 RHCG PPL TMPRSS11D ITSN2 CYP2T3P CSTB CCDC158 TRIM66 DTX2 SUSD4
TRIM29 TMPRSS11A DENND2C BCL11B ADH7 PADI1 RP1L1 PTPN13 DUOXA1 TREM2 NUDT4 ACP3 HOMER2 PLA2G4B PROM2 TGM1 TACSTD2 RP11-467H10.1 SKAP2 CTAGE8 PERP MAL FGFR3 ADA2 DIPK1C
CA12 NIBAN2 TPTE2P6 ZBTB7C CRCT1 ZDHHC1 LIME1 IL20RB IMPA1 PLD2 MTND1P9 ZDHHC11 IVL GAGE1 RPLP1P13 KRT16P6 RANBP9 GJB6 DRG2 ATP5F1AP10 C6orf132 BRCA1 GJB2 PRDM1 HOPX
ABO POFUT4 SLURP1 PABPC1P11 TMEM154 ABLIM1 PHACTR4 UGT1A7 PLEKHM1 PLCH2 PLA2G4F C2CD4A TBXAS1 CROCC MYBPHL GNA15 SERINC5 TET2 LYPD3 DUTP6 ALG11 OTOP3 PIGX AC092155.1 CTAGE4
NDUFAF4P1 GABRA2 LGALS7 RSPH3 CSMD1 ZNF585B SLC6A1 GRPEL2 SPRR2A WBP2NL TOMM20P4 CALML5 SPRR2D CCDC138 RP11-287J9.1 NADK2 RP11-367O10.1 KLK11 LCE3D ELOCP32 RASGEF1A MTMR1 GLTP RAB25 SPTBN5
RPL17P51 EPHA2 MTND4P6 XKRX TMPRSS11E BTN2A2 GBP6 IL36R EVPLL ARHGAP8 CRHR2 FGD3 SINHCAF KRTAP3-2 ZNF587P1 RBM47 ZNF812P TGM3 RP11-570J4.1 RP11-168J18.6 ZSCAN10 BMP6 SLC25A15P3 RP1-168P16.3 SPRR1B
ZFC3H1 KRT35 TMEM40 SPDYE1 RP1-20N18.4 NECTIN4 TTC22 RP11-745A24.2 DSP ENDOU GCFC2 DUOX1 SERPINB13 PLXNB1 SEPTIN14 ENO4 PCGF3 TBC1D3G SPRR1A IL36A DNAJC16 GIPC1 NHLH2 SYNCRIP PGLYRP3
